# PITX2

Organism: Homo sapiens
Source: miEAA, NPInter mature

microRNAs (77):
hsa-miR-1-3p, hsa-miR-103b, hsa-miR-1226-3p, hsa-miR-1266-5p, hsa-miR-1279, hsa-miR-1284, hsa-miR-130a-3p, hsa-miR-1323, hsa-miR-144-3p, hsa-miR-195-3p, hsa-miR-200b-3p, hsa-miR-203a-3p, hsa-miR-205-3p, hsa-miR-2054, hsa-miR-206, hsa-miR-2115-3p, hsa-miR-23a-3p, hsa-miR-23b-3p, hsa-miR-26a-1-3p, hsa-miR-26a-2-3p, hsa-miR-300, hsa-miR-30a-3p, hsa-miR-30d-3p, hsa-miR-30e-3p, hsa-miR-3132,
hsa-miR-3145-3p, hsa-miR-3149, hsa-miR-320a-3p, hsa-miR-320b, hsa-miR-320c, hsa-miR-320d, hsa-miR-323b-3p, hsa-miR-324-3p, hsa-miR-338-3p, hsa-miR-33a-3p, hsa-miR-342-3p, hsa-miR-363-3p, hsa-miR-369-3p, hsa-miR-374a-3p, hsa-miR-374b-3p, hsa-miR-376c-3p, hsa-miR-377-3p, hsa-miR-381-3p, hsa-miR-409-3p, hsa-miR-4261, hsa-miR-4263, hsa-miR-4274, hsa-miR-4317, hsa-miR-4328, hsa-miR-466,
hsa-miR-485-3p, hsa-miR-487b-3p, hsa-miR-493-3p, hsa-miR-494-3p, hsa-miR-508-3p, hsa-miR-513a-3p, hsa-miR-520a-3p, hsa-miR-525-3p, hsa-miR-548a-3p, hsa-miR-548b-3p, hsa-miR-548d-3p, hsa-miR-548e-3p, hsa-miR-548f-3p, hsa-miR-548o-3p, hsa-miR-548t-5p, hsa-miR-548w, hsa-miR-548x-3p, hsa-miR-563, hsa-miR-568, hsa-miR-570-3p, hsa-miR-576-3p, hsa-miR-602, hsa-miR-613, hsa-miR-616-3p, hsa-miR-630,
hsa-miR-876-3p, hsa-miR-889-3p
